Transcription factor: ZNF695 (zinc finger protein 695)
Organism: Homo sapiens
Source: ChEA3 tissue library, muscle
Content: genes co-expressed with the factor in samples of this tissue

Co-expressed genes (300):
AXDND1, NLRP11, ESCO2, MMS22L, WDR87, DOCK11P1, DDX18, FIRRM, QTRT2, CCNYL2, ABC7-42418200C9.1, FAM111B, DNAH6, TEX15, FLVCR1, TMPRSS15, SLC22A11, TBC1D32, XRCC2, SKA1, FAM135B, CCDC144NL, ABCC13, CYP2C9, PSG6,
MC2R, POTEI, GLYATL1, EIF4E, ZNG1F, FBXO24, PCDH15, SPC25, ORC6, DNAH14, PATE4, ZNF788P, BOD1L2, USP33, SPTLC3, NME7, SUCLG2P4, PPIP5K2, SFTPB, MTAP, RGSL1, PUS7L, EFHC1, CHMP1B2P, SIAH3,
ANKRD20A8P, TPK1, CTD-2311M21.2, CCDC169, ODF2L, FAM9B, GRIN2B, RP11-313J2.1, RFX4, ANXA13, JAKMIP2, USH2A, DCC, EFCAB6, ABCA12, SCD5, UGT8, SLC35D4, CPN2, OR11A1, DZANK1, IQCF3, CYP46A1, UTS2B, CSMD3,
CEP43, UNC80, SRRM4, RP4-791C19.1, SRD5A1, PACRGL, FCRL3, KSR2, INTU, MTRFR, RP11-460G11.2, SFT2D2, ZNF114, TMCO5A, ABHD12B, RAD51D, PIK3C2G, AMER2, CEP78, IGFL4, LUZP2, ASB3, LINC00680, DSG4, POTEC,
CPB1, DELEC1, C18orf63, SLC22A25, ADGRV1, CALB1, ZNF37BP, SSX6P, SKINT1L, ANKRD36BP2, ST8SIA3, ZNF812P, PCSK5, CCDC122, TRAPPC3L, RP11-407P18.1, ABCA13, DNAH7, IL5RA, FABP2, PGBD2, LCLAT1, GOLGA2P11, GABRG3, KCNV1,
KCNJ15, ZNF480, STPG2, CDC27P1, MAB21L3, ACSM2A, SLCO1A2, FOXD4L5, ROCK1P1, CSMD1, POU6F2, HHLA1, OFCC1, HTN1, SULT1C5P, DDHD1, KMO, ATP5MGL, C12orf60, OPRM1, REXO1L1P, NPB, RP11-296E7.1, SEPTIN14, DNTTIP2,
THUMPD1, RP11-308D16.2, MIPOL1, CYSLTR1, LRRK1, RAD51AP2, RSPRY1, ZNF72BP, CDC27P3, CFAP69, TMEM45A, DYNAP, CT55, GRAMD4P3, CDH7, DCDC1, ZNF519, LDHAL6CP, TBC1D8B, CCDC90B, TEX13C, HYDIN, UGT2A1, PCDHA4, RP1-274L7.4,
CFAP65, MROH2B, RP11-749H20.3, CNGB3, TEX9, GNGT1, GABRG1, MDH1B, KYNU, MAB21L4, GRID2, TPM3P9, FCRL5, C8orf34, PLA2G4D, B4GALNT2, AC008565.1, BLOC1S6, ZC3H11D, COL6A5, TCAF2, ADGRF1, TOPAZ1, RP11-341D18.2, RGS13,
SULT1B1, MGAT4D, SMC1B, RP11-526D8.7, CCDC148, ATP5F1AP10, LRTM3, AC105342.1, FSIP2, B3GAT1, CENPL, MORC1, IYD, NXNL2, ANKRD20A3P, AC008132.13, KIAA1328, CFAP54, AP000705.8, RAB6C-AS1, STK33, ZDHHC15, PRDM7, TTC41P, ARMC3,
CLLU1, GALR1, KLRD1, MORC4, SVOPL, GPRC6A, TMEM212, NPAP1, CYB5R4, PPIAL4G, HNRNPA1P54, ASTN2, CDH9, TCP10L3, OR4A14P, CYP2B6, LRRIQ1, VN2R3P, FTO, AC112198.1, GLIPR1L2, SHISA9, AGGF1P2, XKR4, USP17L11,
RP11-153M7.3, AL023806.1, ANKEF1, STXBP4, SHC4, TCTN1, PCLO, AC009299.4, CHRNA7, VN1R7P, SPATA33, MTBP, RP11-64D22.1, CCDC73, CLN5, TESPA1, KCNMB3, NEUROD4, TDRD15, DPY19L2P2, AC009541.1, ZNF670-ZNF695, RP11-1134I14.2, KPNA5, PHACTR3,
RP11-203I2.2, ZKSCAN3, FRK, NOL4, CIBAR2, RP11-606M12.1, AP002962.1, SLC6A14, WDPCP, ARHGAP42P5, CDKL5, TBC1D29P, GNRHR2, RP11-241F15.3, EPPIN, ADAM29, KIAA2012, SCGB3A2, GABRA1, POU2AF1, MAP3K19, FAM241A, ANKRD31, FBXO15, RP1
